GO term: glycine cleavage complex
Species: Saccharomyces cerevisiae S288C
Database: Gene Ontology annotations
Description: A protein complex that catalyzes the reversible oxidation of glycine. In E. coli, it has four components: dihydrolipoamide dehydrogenase, glycine dehydrogenase (decarboxylating), lipoyl-GcvH-protein and aminomethyltransferase, also known as L, P, H, and T.
Identifier: GO:0005960
Synonyms: glycine cleavage system; glycine decarboxylase complex; glycine dehydrogenase (decarboxylating) complex; glycine synthase complex
Parent terms: is a oxidoreductase complex; is a transferase complex
Aspect: cellular component
Evidence codes: IBA biological aspect of ancestor; IEA electronic annotation; IMP mutant phenotype; NAS non-traceable author statement

Genes annotated directly (4):
- GCV3 (glycine decarboxylase subunit H): part of, NAS PMID:7498764; IMP PMID:9020168; IEA; IBA
- GCV1 (glycine decarboxylase subunit T): part of, NAS PMID:7498764; IMP PMID:9047339; IEA
- GCV2 (glycine decarboxylase subunit P): part of, NAS PMID:7498764
- LPD1 (dihydrolipoyl dehydrogenase): part of, IMP PMID:7498764; NAS PMID:7498764
